Organism: Homo sapiens
Source: Harmonizome dataset GO Biological Process Annotations
Set type: biological process
Association: gene-biological process associations from curated gene annotations
Measurement: association by literature curation

Genes (8):
RAB1A, LTBP4, CDK16, GHRH, GHRHR, CACNA1C, GHSR, GHRL

Gene list: growth hormone secretion
The regulated release of growth hormone from secretory granules into the blood. (Gene Ontology, GO_0030252)
Link: http://amigo.geneontology.org/amigo/term/GO:0030252
